GO term: hexadecanal metabolic process
Species: Bos taurus
Database: Gene Ontology annotations
Description: The chemical reactions and pathways involving hexadecanal, the C16 straight chain aldehyde.
Identifier: GO:0046458
Synonyms: hexadecanal metabolism
Parent terms: is a aldehyde metabolic process
Aspect: biological process
Evidence codes: IEA electronic annotation

Genes annotated directly (1):
- ALDH3A2 (aldehyde dehydrogenase 3 family member A2): involved in, IEA
